# nemaline myopathy 5A

Organism: Danio rerio
Source: Alliance of Genome Resources disease annotations
Evidence codes: IEA electronic annotation

A nemaline myopathy that has material basis in autosomal recessive inheritance of a homozygous mutation in the TNNT1 gene on chromosome 19q13, with infantile onset.

Associated genes (1):
- tnnt1 (troponin T type 1 (skeletal, slow)): implicated via orthology, IEA based on TNNT1 (Hsa), Tnnt1 (Mmu)

Identifier: DOID:0110936
Synonyms: Amish nemaline myopathy; ANM; NEM5; nemaline myopathy 5, Amish type; nemaline myopathy, Amish type; nemaline myopathy, caused by mutation in the troponin t1 gene
Parent terms: is a autosomal recessive disease; is a nemaline myopathy 5
